Organism: Homo sapiens
Source: Gene Ontology annotations
Aspect: cellular component
Evidence codes: TAS traceable author statement

Genes annotated directly: located in, TAS (14):
APOH, CDC37L1, CLEC3B, CTSW, ECM1, FAM3C, ITIH3, ITIH4, LGALS3BP, RARRES2, SELENOP, SERPINA4, SPP2, TIMP3

GO term: platelet dense granule lumen
The volume enclosed by the membrane of the platelet dense granule.
Identifier: GO:0031089
Parent terms: is a secretory granule lumen; part of platelet dense granule
